Organism: Homo sapiens
Source: Human Phenotype Ontology gene annotations

Genes with this phenotype in their diseases (1):
- FLNB (filamin B): atelosteogenesis type I (OMIM:108720)

Phenotype: Multinucleated giant chondrocytes in epiphyseal cartilage
The presence of cartilage cells (chondrocytes) that are substantially increased in size and contain more than one nucleus and are located within the resting zone of the epiphyseal cartilage.
Identifier: HP:0030330
Parent terms: is a Abnormal epiphysis morphology; is a Abnormal chondrocyte morphology
